# MAX ECC1 HG19

Organism: Homo sapiens
Source: ChEA3, ENCODE ChIP-seq library
Content: genes bound by the factor in one ENCODE ChIP-seq experiment

Putative targets (1427):
AAGAB, AARS1, AARS2, AASDH, ABCA1, ABCA2, ABCB9, ABCC5, ABCF2, ABCF3, ABHD10, ABHD11, ABHD17A, ABHD2, ACAA1, ACADS, ACBD3, ACBD5, ACER2, ACLY, ACOT7, ACOX3, ACSF3, ACTL6B, ACTL8,
ACTN2, ACTR2, ACTR3, ACTR6, ADAM17, ADAR, ADIPOR2, ADK, ADPGK, ADPRH, AFAP1L2, AGPAT4, AGPS, AHSA1, AIFM1, AIMP2, AKAP10, AKAP11, AKAP9, AKR1A1, AKR1B1, AKTIP, ALAD, ALDH1B1, ALDOA,
ALG10B, ALG12, ALG14, ALG3, ALG5, ALKBH2, ALKBH3, ALKBH4, ALOX5, AMDHD2, ANAPC16, ANAPC7, ANKEF1, ANKRA2, ANKRD18DP, ANKRD31, ANKRD44, ANKRD50, AP1B1, AP1M1, AP1M2, AP3B2, APEX1, APEX2, APIP,
APOBEC3B, AQP4, AQR, ARAP1, ARAP2, AREL1, ARFIP2, ARHGAP11A, ARL2BP, ARL6IP1, ARL8B, ARPC1A, ARRDC4, ARX, ASAH2B, ASB13, ASCC2, ASXL1, ATAD1, ATAD2B, ATF7IP2, ATG14, ATG7, ATOX1, ATP10D,
ATP1A1-AS1, ATP5F1E, ATP5MC1, ATP5MK, ATP6V0A1, ATP6V0D1, ATP6V1E1, ATP6V1G1, ATRIP, B3GALNT2, B4GALT1, B4GALT7, BAGE, BAGE2, BAGE3, BAGE4, BAGE5, BARD1, BBS1, BBS10, BBX, BCRP2, BET1, BIRC3, BLCAP,
BLZF1, BORCS8, BORCS8-MEF2B, BPHL, BPNT1, BRF2, BTBD2, BTF3, C1QTNF2, CAMTA2, CAP2, CAPS, CAPZA2, CASC3, CASP2, CASP8, CASTOR1, CAV1, CBFA2T2, CBLB, CBLC, CBLL1, CBR1, CBY1, CCDC134,
CCDC137, CCDC138, CCDC15, CCDC159, CCDC180, CCDC22, CCDC28A, CCDC33, CCDC8, CCDC87, CCN2, CCP110, CCT3, CCT6B, CD164, CD9, CDC26, CDC42SE1, CDC42SE2, CDC6, CDC73, CDCA7L, CDH1, CDH15, CDK11A,
CDK11B, CDK5RAP2, CDK7, CDKL2, CDKL3, CENPA, CENPC, CENPK, CENPL, CENPO, CEP43, CEP57L1, CEP68, CEP83, CEP85, CERS5, CES2, CETN3, CFAP263, CFAP43, CFAP53, CFAP58, CFAP74, CGREF1, CHAF1A,
CHAMP1, CHCHD2, CHCHD3, CHCHD4, CHCHD6, CHERP, CHIC2, CHST11, CIAO2B, CIB4, CKMT2, CLCN4, CLCN5, CLDN11, CLDN3, CLEC16A, CLIC4, CLK2, CLK4, CLNS1A, CLSTN3, CMC1, CMTR1, CNOT1, CNTD1,
CNTLN, CNTROB, COA4, COA5, COG6, COL5A1, COMMD1, COMMD2, COMMD3, COMMD3-BMI1, COMMD6, COMMD8, COMT, COPB1, COPG2, COPS5, COPS6, COPS7B, COQ10B, CORO1B, COX16, COX17, CPLX3, CR1L, CRACR2B,
CRB3, CRLF3, CRTC1, CRYBG2, CSNK1G1, CSTB, CSTF3, CTHRC1, CTIF, CWC25, CWF19L1, CWF19L2, CXCL10, CYB561D2, CYB5B, CYB5D1, CYB5R4, CYP2J2, DARS2, DCAF10, DCLRE1C, DCTD, DCUN1D4, DCXR, DDOST,
DDX19A, DDX31, DDX39A, DDX54, DEF8, DEPDC1B, DESI1, DGCR6L, DHCR24, DHDH, DHX38, DHX40, DHX57, DIMT1, DKKL1, DLL4, DLX3, DLX5, DMAP1, DMRT2, DNAH14, DNAH9, DNAJC25, DNAJC25-GNG10, DNAL1,
DNLZ, DNMT3A, DNTTIP1, DOLPP1, DPH2, DPP7, DPY19L4, DTWD1, DTWD2, DUSP26, DVL2, DYDC1, DYDC2, DYNC2H1, DYNC2I1, EAF1, ECD, EDA2R, EDN1, EDN2, EEF1A1, EEF1B2, EEF1G, EFCAB11, EFCAB7,
EFHC1, EFNA4, EID2, EIF1B, EIF1B-AS1, EIF2AK4, EIF2B1, EIF2B3, EIF3D, EIF3E, EIF3J, EIF3K, EIF4E2, EIPR1, ELF3, ELF4, ELMOD2, ELOVL3, ELOVL6, ELOVL7, ELP4, EMC3, EMC4, ENDOV, EPHB1,
EPN1, ERCC4, ERF, ERGIC3, ERICH1, ERLEC1, ERLIN1, ESCO2, ESS2, ESYT2, ETF1, ETHE1, ETV3, EVPL, EXO5, EXOSC1, EXOSC3, EXOSC9, EYA3, FA2H, FABP5P3, FADS2, FAM110A, FAM110B, FAM13A,
FAM162A, FAM167A, FAM171B, FAM184B, FAM32A, FAM43A, FAM86C1P, FAM86FP, FAN1, FANCB, FANCG, FASTKD4, FAU, FBXO10, FBXO21, FBXO31, FBXO32, FBXO36, FDX1, FECH, FEM1C, FGF14-IT1, FGF9, FHAD1, FIBP,
FKBPL, FOXA1, FOXRED1, FOXRED2, FPGS, FREM2, FRMD3, FRS2, FSIP1, FTSJ1, FXR2, FZD5, G2E3, GALNT18, GALT, GAN, GARRE1, GATC, GBA1, GBF1, GCA, GCC1, GCDH, GCSH, GEMIN2,
GEMIN4, GEMIN8, GET1, GFM1, GFM2, GFOD3P, GFPT1, GFRA2, GFUS, GGACT, GGCT, GGH, GGT7, GINS4, GLRA1, GLT8D1, GLYCTK, GMCL1, GMFB, GNAI3, GNE, GNL3L, GNMT, GNPAT, GNPDA1,
GOLGA7, GOLT1B, GON4L, GOSR1, GPAM, GPBP1, GPC6, GPD1, GPN3, GPR155, GPR180, GPRASP3, GRHPR, GRM2, GSTCD, GSTZ1, GTF2A2, GTF2B, GTF2F1, GTF2F2, H2AZ2, H3-3A, H3P6, H4C5, HAPLN3,
HARS2, HASPIN, HAUS5, HBEGF, HCCS, HCFC2, HEATR1, HELB, HELLS, HERC5, HEYL, HIF1AN, HIGD2A, HIGD2B, HLF, HMGCL, HMGCLL1, HMGCS1, HMGXB4, HMOX1, HNRNPA1L2, HNRNPC, HNRNPH1, HNRNPR, HNRNPU,
HNRNPUL1, HOXC10, HOXD1, HPS1, HRCT1, HS3ST3B1, HSD17B10, HSD17B11, HSPA2, HSPA9, IBA57, IBTK, ICOSLG, IDH3B, IER5L, IFT122, IFT172, IFT43, IFT56, IKBKE, IKZF3, ILF3, IMPA1, INO80B, INO80B-WBP1,
INTS5, INTS7, INTU, IP6K1, IP6K2, IPO13, IRF6, IRF9, ISM1, ISOC1, ITGA11, ITGAV, JDP2, JPH1, JPX, JRKL, KANK2, KASH5, KAT2A, KAT2B, KCNE3, KCNG1, KCNK5, KCTD13, KDM4A,
KDM5A, KHNYN, KIAA0319L, KIAA0825, KIDINS220, KIF4A, KIZ, KLC1, KLC3, KLF12, KLF6, KLHDC7A, KLHL20, KMT5A, KNTC1, KRT23, KRT8, KYAT1, L3MBTL1, LAMTOR1, LANCL1, LAP3, LARP1, LARS2, LAS1L,
LCA5, LDHD, LDLR, LEF1, LEMD2, LENG1, LETMD1, LHFPL6, LHX2, LIAS, LIG4, LIMA1, LIMK2, LLPH, LMLN, LMOD1, LRAT, LRATD1, LRIG2, LRRC40, LRRC8A, LRSAM1, LRWD1, LTBR, LUC7L3,
LXN, LY75, LY75-CD302, LYAR, MAGOH, MAML3, MAN1A1, MAN2B2, MANSC1, MAP2K6, MAPK8IP3, MAPT, MARK3, MARS2, MAST4, MBIP, MBOAT1, MCEE, MCM2, MCM3, MCM8, MCRS1, MDP1, MECR, MED1,
MED18, MED25, MED4, MED8, MEF2B, MEOX1, METTL18, METTL2A, METTL2B, METTL4, METTL6, MFAP1, MFGE8, MGRN1, MGST3, MIMS1, MINDY4, MIR200C, MIR3175, MIR4279, MIR4453, MIR4754, MIR935, MIS18A, MIS18BP1,
MIX23, MKRN2, MMACHC, MOAP1, MOCS3, MON2, MORC4, MORN1, MPHOSPH10, MPP2, MPZL3, MRPL11, MRPL22, MRPL24, MRPL32, MRPL33, MRPL39, MRPL44, MRPL47, MRPL55, MRPS10, MRPS12, MRPS14, MRPS27, MRPS31,
MRPS35, MRPS7, MSRB1, MTARC2, MTDH, MTERF2, MTFR1, MTFR1L, MTFR2, MTMR14, MTRF1, MTRR, MYBL1, MYBL2, MYL9, MYOF, N4BP2L1, NAA50, NAGA, NAT9, NCAPG, NCBP1, NCBP2, NCK1, NCLN,
NCSTN, NDC80, NDUFA12, NDUFA6, NDUFAB1, NDUFAF4, NDUFB6, NDUFS3, NDUFV1, NDUFV2, NDUFV3, NECAP1, NECAP2, NEDD4, NEFH, NEK10, NEK4, NEK9, NEU3, NEUROD4, NFAT5, NFE2L1, NFKBIB, NHLRC1, NHLRC2,
NHLRC3, NID1, NIFK, NISCH, NKAPP1, NLRP14, NOB1, NOC3L, NOL11, NOL6, NOP10, NOP14, NPHP4, NPLOC4, NPNT, NPR3, NPY1R, NQO1, NR2C1, NR3C2, NRG4, NSG2, NSMCE1, NSMCE3, NSUN2,
NTN4, NTRK2, NUB1, NUCLEOLIN, NUDT16L1, NUDT9, NUF2, NUP155, NUP214, NUP43, NUP85, NUP88, NVL, NXF1, NXT1, OCIAD2, OGA, OIP5-AS1, OLFML2B, ORC3, ORC5, OSGEP, OSGIN1, OST4, OVOL1,
P2RY1, PABIR1, PAF1, PAICS, PALS1, PANX1, PAPOLA, PAPSS1, PAQR8, PARK7, PARL, PARN, PCK2, PCLAF, PCLO, PCM1, PCMTD2, PCSK5, PCYOX1L, PDCD1, PDE4A, PDE6B, PDE7B, PDHA1, PDHB,
PDIA3, PDIA6, PDK3, PDK4, PDS5B, PDSS2, PDX1, PECR, PELO, PEMT, PES1, PEX14, PFAS, PFKFB2, PGAP3, PGBD2, PGBD4, PGGT1B, PGRMC1, PHAX, PHF21B, PHKB, PHKG2, PHTF2, PICK1,
PIGG, PIGK, PIN1, PISD, PITHD1, PLA2G12A, PLA2G15, PLA2G4F, PLAT, PLCE1, PLEKHM3, PLOD1, PLSCR3, PMM1, PMS2P3, PNMA8A, PNPO, POGLUT1, POLA2, POLD2, POLE4, POLR1F, POLR1H, POLR2A, POLR2B,
POLR2E, POLR3C, POLR3GL, POMT2, POP1, POP5, POTEF, PPIE, PPIL4, PPM1G, PPM1M, PPP1CB, PPP1R2, PPP2CB, PPP2R2A, PPP2R3C, PPP5C, PRDM1, PRECSIT, PRELID2, PRKAB2, PRMT5, PRMT9, PROM2, PRORSD1P,
PRPF18, PRPF19, PRPF4, PRPF6, PRPSAP2, PRR14L, PRRX2, PRSS22, PSMA4, PSMA5, PSMB6, PSMC1, PSMD2, PSMD4, PSMD6, PSME3, PSMG1, PSPH, PTBP1, PTCD2, PTDSS2, PTH2R, PTRH1, PTRH2, PTTG1,
PXK, PXMP4, PYCR2, PYGO2, QRSL1, R3HCC1, RAB11A, RAB11FIP1, RAB11FIP2, RAB17, RAB23, RAB24, RAB25, RAB39A, RABAC1, RABGGTB, RABL2B, RABL3, RAD21L1, RAD51AP2, RAET1K, RAMP2, RANBP1, RANBP2, RANBP3,
RANGRF, RASGEF1B, RBBP6, RBBP9, RBM19, RBM25, RBM26-AS1, RBM34, RCE1, RDM1, RELN, REPIN1, RFT1, RFTN1, RFX5, RGS16, RGS9, RHEBL1, RHOT2, RIBC2, RIOK1, RIPK4, RLF, RMND5B, RNASET2,
RND1, RND3, RNF144B, RNF166, RNF34, RNF8, RNPC3, RNPS1, RNU11, ROR1, RPA2, RPE, RPF2, RPL10, RPL18A, RPL21, RPL21P28, RPL22, RPL23A, RPL26L1, RPL39, RPPH1, RPRD1B, RPS16, RPS6KB2,
RPSA2, RRAGA, RRAGB, RRM2, RRN3, RRP15, RRP1B, RRP36, RRP7A, RSU1, RTCA, RTF1, RUVBL1, S100A2, SACK1B, SAFB2, SAMD8, SAMM50, SAP30BP, SAR1A, SART1, SASS6, SAXO6, SBF2, SBNO2,
SCAND3, SCARNA17, SCGB1D2, SDF2, SDF4, SDSL, SEC22B, SEC23IP, SEC61G, SEC63, SECISBP2L, SELENOI, SELENOK, SELENOS, SELENOW, SEMA3A, SEMA3B, SEMA6A, SENP2, SEPTIN7, SEPTIN7P2, SERTAD1, SERTAD4, SETDB1, SETX,
SF3A1, SF3B1, SFXN4, SH2D5, SH3GL3, SH3TC1, SH3TC2, SHPRH, SKA1, SKA3, SKAP1, SKIC3, SKIC8, SKP1, SLC12A7, SLC16A5, SLC25A12, SLC25A16, SLC25A44, SLC25A46, SLC25A5, SLC25A5-AS1, SLC27A4, SLC29A1, SLC30A6,
SLC31A2, SLC35G1, SLC37A3, SLC38A7, SLC39A9, SLC3A2, SLC52A2, SLC5A1, SLC66A1, SLC6A15, SLC6A3, SLC8B1, SLC9B1, SLPI, SMAD5, SMC4, SMC5, SMG6, SMG9, SMIM11, SMS, SMU1, SMUG1, SMYD2, SNAP25,
SNAPC3, SNHG10, SNHG11, SNIP1, SNORA57, SNRNP27, SNRPB2, SNX13, SNX19, SNX3, SNX32, SORBS1, SOWAHC, SPAG1, SPAG5, SPATS2, SPC25, SPHK2, SPIN4, SPNS2, SPRYD3, SPRYD7, SPTBN5, SQOR, SREK1IP1,
SRFBP1, SRP14, SRP19, SRPK1, SRPRA, SRPX, SRRM1, SRRM3, SRSF11, SRSF6, SRXN1, SSBP4, SSR2, SSR3, SSX2IP, ST13, ST3GAL3, ST3GAL6, ST7L, ST8SIA4, STAG3L4, STARD13, STARD3NL, STARD8, STAT1,
STAT2, STAT3, STIMATE, STIMATE-MUSTN1, STK11IP, STK17B, STK4, STOML1, STOML2, STRADA, STX10, STX5, SUGP1, SVOP, SWSAP1, SYCE2, SYNRG, SYT13, TACO1, TAF13, TAF1C, TASP1, TATDN2, TATDN3, TBC1D15,
TBC1D19, TBC1D22B, TBC1D23, TBC1D25, TBCCD1, TBCEL, TBL1X, TBL2, TBX20, TCEA1, TCEANC, TCTA, TDP2, TEKT3, TEP1, TERF2, TESMIN, TEX10, TEX261, TFAM, TFAP2E, TFIP11, TGDS, TGFA, TGIF2,
THADA, THAP10, THAP11, THAP2, THAP7-AS1, THOC1, THOC2, TIA1, TIMM10, TIMM10B, TIMM44, TJP2, TM7SF3, TM9SF1, TM9SF2, TMCC1, TMCO4, TMED10, TMED7, TMED7-TICAM2, TMEM106B, TMEM117, TMEM126A, TMEM132A, TMEM135,
TMEM14A, TMEM14C, TMEM161A, TMEM170A, TMEM179, TMEM18, TMEM185A, TMEM208, TMEM214, TMEM25, TMEM38A, TMEM39B, TMEM43, TMEM52, TMEM59, TMEM63C, TMEM87A, TMSB15B, TMT1A, TMUB1, TMX3, TNFAIP1, TNFRSF1B, TNFRSF8, TNFSF9,
TNPO2, TOMM22, TOMM34, TOP2A, TOP3A, TOR1A, TP53, TP53TG1, TPH2, TPK1, TPM1, TPRKB, TRADD, TRAM1, TRAPPC3, TRAPPC4, TRIM25, TRIM37, TRIP4, TRMT61A, TRMT61B, TSC22D3, TSEN15, TSLIG3A, TTC21B,
TTC23L, TTC38, TTC39B, TTF1, TTI1, TTPAL, TUBA1C, TUBB2A, TUBB4A, TUBG2, TUBGCP6, TYW1, TYW1B, TYW2, UBA52, UBE2C, UBE2D1, UBE2D4, UBE2G1, UBE2G2, UBE2N, UBE2T, UBE2V2, UBE2W, UBE3D,
UBE4A, UBE4B, UBLCP1, UBR2, UBXN1, UBXN8, UEVLD, UFSP2, UGGT2, UNC45A, UNC50, UQCRFS1, UQCRQ, URGCP, USE1, USP13, USP15, USP28, USP30, USP45, USP5, USP51, USPL1, UTP14A, UTP6,
VCPIP1, VCPKMT, VGF, VMP1, VPS11, VPS26C, VPS37B, VPS53, VTA1, VTRNA1-2, WASF2, WASHC2A, WASHC4, WBP11, WDFY1, WDR1, WDR17, WDR33, WDR54, WDR5B, WDR6, WDR7, WDSUB1, WFDC3, XPO7,
XRCC3, XRCC5, XTBD1, XXYLT1, YAE1, YIPF4, YTHDC2, ZBED8L, ZBTB2, ZBTB3, ZBTB33, ZBTB44, ZC3H12D, ZC3H13, ZC3H18, ZC3H3, ZC3HC1, ZCCHC4, ZCCHC9, ZDHHC8BP, ZFAND4, ZFAND5, ZFP82, ZFYVE1, ZFYVE26,
ZKSCAN1, ZMYM6, ZNF101, ZNF107, ZNF132, ZNF133, ZNF14, ZNF160, ZNF174, ZNF202, ZNF205, ZNF211, ZNF224, ZNF227, ZNF25, ZNF266, ZNF268, ZNF271P, ZNF284, ZNF285, ZNF286A, ZNF296, ZNF32, ZNF324, ZNF324B,
ZNF329, ZNF333, ZNF337, ZNF343, ZNF347, ZNF35, ZNF350, ZNF382, ZNF396, ZNF397, ZNF408, ZNF451, ZNF500, ZNF501, ZNF502, ZNF510, ZNF527, ZNF556, ZNF571, ZNF572, ZNF573, ZNF578, ZNF579, ZNF582, ZNF584,
ZNF593, ZNF594, ZNF597, ZNF605, ZNF621, ZNF630, ZNF653, ZNF674, ZNF684, ZNF696, ZNF70, ZNF724, ZNF74, ZNF740, ZNF749, ZNF771, ZNF772, ZNF773, ZNF778, ZNF805, ZNF830, ZNF843, ZNF878, ZNHIT3, ZPR1,
ZW10, ZWINT
